Organism: Gallus gallus
Source: Gene Ontology annotations
Aspect: biological process
Evidence codes: IBA biological aspect of ancestor; IEA electronic annotation; ISS sequence or structural similarity

Genes annotated directly (6):
- FAM46C (family with sequence similarity 46 member C): involved in, ISS; IBA; IEA
- MEIOC (meiosis specific with coiled-coil domain): involved in, IBA; IEA
- RBM24 (RNA binding motif protein 24): involved in, ISS; IBA
- VIP (vasoactive intestinal peptide): involved in, ISS
- YBX1 (Y-box binding protein 1): involved in, IEA; ISS
- ZC3H14 (zinc finger CCCH-type containing 14): involved in, IEA; ISS

Genes annotated directly: involved in, IEA (15):
- NRDE2 (NRDE-2, necessary for RNA interference, domain containing)
- TRAF5 (TNF receptor associated factor 5)
- E2F1 (E2F transcription factor 1)
- LARP1 (La ribonucleoprotein domain family member 1)
- IKBKE (inhibitor of nuclear factor kappa B kinase subunit epsilon)
- NOCT (nocturnin)
- SRSF1 (serine and arginine rich splicing factor 1)
- AXIN2 (axin 2)
- LARP1B (La ribonucleoprotein domain family member 1B)
- EIF4ENIF1 (eukaryotic translation initiation factor 4E nuclear import factor 1)
- GDNF (glial cell derived neurotrophic factor)
- THRAP3 (thyroid hormone receptor associated protein 3)
- FAM76B (family with sequence similarity 76 member B)
- HNRNPU (heterogeneous nuclear ribonucleoprotein U)
- TRAF2 (TNF receptor associated factor 2)

Genes annotated directly: involved in, IBA (5):
DND1 FAM46B FAM46D LOC769510 TENT5A

Further genes annotated to more specific terms (17):
ADARB2 ANGEL2 BOLL CSDE1 DAZL ELAVL4 HNRNPA0 HNRNPD IGF2BP1 IGF2BP2 IGF2BP3 MAPKAPK2 MYD88 PAIP1 RBM47 TARDBP TIRAP

GO term: mRNA stabilization
Prevention of degradation of mRNA molecules. In the absence of compensating changes in other processes, the slowing of mRNA degradation can result in an overall increase in the population of active mRNA molecules.
Identifier: GO:0048255
Parent terms: is a regulation of mRNA stability; is a RNA stabilization; is a negative regulation of mRNA catabolic process
Child terms with annotated genes: CRD-mediated mRNA stabilization (8); 3'-UTR-mediated mRNA stabilization (11)
